Gene set: PMC9528698-NIHMS1835045-supplement-Supp Table 34 2.xlsx-TTN control-Gene TTN
Species: Homo sapiens
Database: Enrichr library Rummagene kinases
Study: PMC9528698
Set type: gene sets mined from supplementary tables of open-access papers
Resource: https://rummagene.com/

Genes (310):
MAP4K2 IRAK3 NPPA SPRED2 ATP10D TRIM62 PKD2 SFMBT2 GALNT18 WT1 PARD3B ZC3H13 TBCD PRSS23 NCK2 GABBR1 TOM1L2 AHDC1 PRKAB1 MECOM BAIAP2 ANKS1A SND1 SH3BGRL2 TLN2
ZNF251 ANKRD11 FAM120A LMBR1 TAF13 INSR USP36 ARRDC2 EPAS1 CREB5 SEPTIN9 NCKIPSD PRKY TMPO HBA1 MICAL2 SH2D3C GALNT1 KALRN TACC1 ADIPOR2 BCL2L11 PLEKHG1 ZNF189 PTPRQ
RCSD1 ZBTB46 LTBP1 ARHGEF7 SMARCA2 CORO2B MCF2L DLGAP4 LRP5 SERP2 KIAA1549 VAV2 AFAP1L1 B4GALT1 LDLR TIPARP TSHZ3 LARGE1 CLDN1 SIRT5 YWHAZ SVEP1 AVIL DGKH LENG8
ARHGAP26 PLVAP SASH1 CDH23 SLC35D1 ZNF750 CTIF LPL FAM20C CCDC122 PER1 DIP2C SOS2 NDE1 RIN3 SLC25A28 JUP RADIL CTSH NCOR2 MB SENP2 BACH2 EPHB4 FMNL3
GFOD1 ZNF516 KCNT2 HMGCS1 CCM2L YBX3 ATOH8 FARP1 ZDHHC11 FAM168B PRKCE CSAD MMP28 KLF7 PTPRM AGO2 GPCPD1 MCM3AP NHSL1 SH3RF3 ZNF274 TEX2 GNAI2 TMEM132C DOCK6
LMTK2 WDR47 HPCAL1 CAMKK1 CERK WIPF3 ZDHHC11B GRAMD4 TNS2 FGD5 KCNN3 ST3GAL1 TMEM233 SERINC5 PACSIN2 DLG5 STK39 FLT1 ARGLU1 STXBP1 IGSF9B BICC1 FRMD8P1 ZNF704 DSCAML1
BCL7C KCNB1 TBL1X STK24 ZFHX3 MBOAT2 CTDSPL FAM120B ITLN1 SUSD6 NPTN PTPN18 CDC42EP4 PLEKHG2 MTERF4 ITGA9 ATP9A TAMALIN SNED1 CEMIP ZDHHC14 SKI SPSB1 SH3RF1 PXN
RXRA FMNL2 JARID2 NCALD FNDC3B SH3PXD2A SKIL SRGAP2 GALNT2 INPP5F SPAG9 SLAIN2 TNS1 MAP4 TBL1Y DOCK9 ARHGAP17 FZD4 CRACDL POSTN PDZD2 RASL10A RREB1 CHST3 ARAP3
ITLN2 CACNB4 HBA2 TFDP1 SHANK3 DOC2A USP6NL BCORL1 DOCK5 RNF115 STX2 LSS F2RL3 C2CD2 CDC42BPB ROR2 PRKX SLC25A29 HEG1 PPP2R2D EGFR KLF12 KATNAL1 EPB41L5 MTF1
CCND3 GRB10 RPS6KA2 TMOD1 TSC22D3 COG3 DENND3 CBFA2T3 CCDC9 SNX24 ELMO1 PHC2 LNX1 STARD3 FGFR1 DOC2B PDZD8 RASIP1 ESYT2 ERN1 SIN3B WASF2 EPB41L2 LAMB1 WNK1
RYBP CLMN PPP1R16B CNOT12 AKT3 IQSEC1 ZFYVE28 POLR3C KLF9 GABRB2 SLC22A23 SMAD3 ZMYND11 CDK14 PRDM11 EEPD1 JDP2 TSPAN9 SLCO3A1 ATP11B MAN2A1 MFSD6 SLC41A2 ACSL3 BPTF
NHSL3 CX3CL1 PTPN9 SMCHD1 PRG4 ATP7B PDE4B IFFO2 XAF1 NAPB TFDP3 PSD3 CDC42EP5 DENND2A CLEC1A SREBF2 RAB11FIP3 CDC42SE1 PINK1 PIP5K1C FKBP5 PKIG LIFR TPO COL25A1
CCNH LDLRAD4 TCF7L1 RNF130 CSRNP1 ST3GAL4 FRMD8 FNIP2 PRKAR2A FAM78A
